Organism: Canis lupus familiaris
Source: Gene Ontology annotations
Aspect: biological process
Evidence codes: IBA biological aspect of ancestor; IEA electronic annotation

Genes annotated directly (3):
- NAPB (NSF attachment protein beta): involved in, IBA; IEA
- NAPA (NSF attachment protein alpha): involved in, IBA; IEA
- NSF (N-ethylmaleimide sensitive factor, vesicle fusing ATPase): involved in, IEA

GO term: SNARE complex disassembly
The disaggregation of the SNARE protein complex into its constituent components. The SNARE complex is a protein complex involved in membrane fusion; a stable ternary complex consisting of a four-helix bundle, usually formed from one R-SNARE and three Q-SNAREs with an ionic layer sandwiched between hydrophobic layers.
Identifier: GO:0035494
Parent terms: is a protein-containing complex disassembly; part of vesicle-mediated transport
